abnormal coronary artery morphology
Mus musculus, Mouse Genome Informatics, Mammalian Phenotype annotations of single-gene genotypes

any structural anomaly of any of the arteries that branch from the ascending aorta to supply blood to the heart

Identifier: MP:0004111
Parent terms: is a abnormal coronary vessel morphology; is a abnormal systemic artery morphology
Child terms with annotated genes: coronary artery stenosis (1); abnormal ascending aorta and coronary artery attachment (3); coronary fistula (17); coronary artery aneurysm (1)

Genes whose perturbation gives this phenotype (20):
- 1700067K01Rik (RIKEN cDNA 1700067K01 gene): 1700067K01Rik<tm2a(KOMP)Wtsi>/1700067K01Rik<tm2a(KOMP)Wtsi>
- Adm (adrenomedullin): Adm<tm1Tfjt>/Adm<+> PMID:11772884
- Ahr (aryl-hydrocarbon receptor): Ahr<tm1Gonz>/Ahr<tm1Gonz> PMID:9396142
- Arid2 (AT-rich interaction domain 2): Arid2<tm1a(EUCOMM)Wtsi>/Arid2<tm1a(EUCOMM)Wtsi> PMID:25299188
- Enpp1 (ectonucleotide pyrophosphatase/phosphodiesterase 1): Enpp1<asj>/Enpp1<asj> PMID:23798568
- Fas (Fas cell surface death receptor): Fas<lpr>/Fas<lpr> PMID:309911
- Gja1 (gap junction protein, alpha 1): Gja1<W45X>/Gja1<W45X> PMID:15548583; Gja1<tm1Kdr>/Gja1<+> PMID:16802337; Gja1<tm1.1Gfi>/Gja1<+> PMID:16624854
- Hexim1 (hexamethylene bis-acetamide inducible 1): Hexim1<Gt(XB322)Byg>/Hexim1<Gt(XB322)Byg> PMID:18079413
- Ltbp1 (latent transforming growth factor beta binding protein 1): Ltbp1<tm1Veto>/Ltbp1<tm1Veto> PMID:17804598
- Nrp1 (neuropilin 1): Nrp1<tm1.1Izac>/Nrp1<tm1.1Izac> PMID:24401374
- Pdpn (podoplanin): Pdpn<tm1Acgg>/Pdpn<tm1Acgg> PMID:18265012
- Rrm2b (ribonucleotide reductase M2 B (TP53 inducible)): Rrm2b<tm1Ynak>/Rrm2b<tm1Ynak> PMID:12858174
- Ryr1 (ryanodine receptor 1, skeletal muscle): Ryr1<tm1.1Dhm>/Ryr1<tm1.1Dhm> PMID:18003898
- Sox4 (SRY (sex determining region Y)-box 4): Sox4<tm1Cle>/Sox4<tm1Cle> PMID:9815146
- Sufu (SUFU negative regulator of hedgehog signaling): Sufu<b2b273Clo>/Sufu<b2b273Clo>
- Tdg (thymine DNA glycosylase): Tdg<tm1.1Abc>/Tdg<tm1.1Abc> PMID:21722948
- tga: tga/tga PMID:15548583
- Tgfbr1 (transforming growth factor, beta receptor I): Tgfbr1<tm1.1Hcd>/Tgfbr1<+> PMID:24355923
- Tgfbr2 (transforming growth factor, beta receptor II): Tgfbr2<tm1.1Hcd>/Tgfbr2<+> PMID:24355923
- Vegfa (vascular endothelial growth factor A): Vegfa<tm1Pec>/Vegfa<tm1Pec> PMID:10229225

Further genes annotated to more specific terms (18):
Plxnd1, Dnaaf4, Nat8f5, b2b1723Clo, Megf8, b2b386.1Clo, Hspg2, Dync2h1, Sgcd, Smarca4, b2b134Clo, Cyp2c23, b2b1709Clo, b2b1298Clo, Gpc3, b2b191Clo, b2b773Clo, Hectd1
